alpha-ketoglutarate transport
Saccharomyces cerevisiae S288C, Gene Ontology annotations

The directed movement of alpha-ketoglutarate into, out of or within a cell, or between cells, by means of some agent such as a transporter or pore.

Identifier: GO:0015742
Synonyms: 2-oxoglutarate transport
Parent terms: is a dicarboxylic acid transport
Aspect: biological process
Evidence codes: IBA biological aspect of ancestor; IDA direct assay

Genes annotated directly (1):
- YHM2 (Yhm2p): involved in, IDA PMID:20371607; IBA
